Relations of Homo sapiens TMEM190 in curated interaction databases, through Pathway Commons

TMEM190 interacts with ARL13B (IntAct/BioGRID) [PMID 32296183]; CD69 (IntAct/BioGRID) [PMID 25416956, 32296183]; CLDN5 (IntAct/BioGRID) [PMID 32296183]; CLEC2D (IntAct/BioGRID) [PMID 32296183]; KRTAP2-3 (IntAct/BioGRID) [PMID 25416956]; KRTAP2-4 (BioGRID) [PMID 25416956]; KRTAP5-11 (IntAct/BioGRID) [PMID 32296183]; KRTAP9-2 (IntAct/BioGRID) [PMID 32296183]; LDLRAD1 (IntAct/BioGRID) [PMID 25416956, 31515488, 32296183]; MACO1 (IntAct/BioGRID) [PMID 32296183]; MOB1A (IntAct/BioGRID) [PMID 32296183]; SPINT1 (IntAct/BioGRID) [PMID 32296183]; TEX29 (IntAct/BioGRID) [PMID 32296183].